Organism: Homo sapiens
Source: miEAA, NPInter mature

microRNAs (131):
hsa-miR-582-3p, hsa-miR-199b-3p, hsa-miR-194-5p, hsa-miR-449b-3p, hsa-miR-487a-3p, hsa-miR-551b-3p, hsa-miR-1296-5p, hsa-miR-301a-3p, hsa-miR-4273, hsa-miR-4327, hsa-miR-1183, hsa-miR-29a-3p, hsa-miR-4270, hsa-miR-766-3p, hsa-miR-1225-3p, hsa-miR-877-3p, hsa-miR-4287, hsa-miR-590-3p, hsa-miR-454-3p, hsa-miR-186-3p, hsa-miR-4311, hsa-miR-33a-3p, hsa-miR-141-3p, hsa-miR-362-3p, hsa-miR-4265,
hsa-miR-1914-3p, hsa-miR-4295, hsa-miR-129-2-3p, hsa-miR-641, hsa-miR-449a, hsa-miR-103a-2-5p, hsa-miR-2909, hsa-miR-34b-3p, hsa-miR-718, hsa-miR-4302, hsa-miR-1262, hsa-miR-139-3p, hsa-miR-656-3p, hsa-miR-510-5p, hsa-miR-539-5p, hsa-miR-221-3p, hsa-miR-1226-3p, hsa-miR-935, hsa-miR-196a-3p, hsa-miR-3143, hsa-miR-767-3p, hsa-miR-548p, hsa-miR-4282, hsa-miR-3166, hsa-miR-198,
hsa-miR-423-3p, hsa-miR-3133, hsa-miR-130b-3p, hsa-miR-199a-3p, hsa-miR-586, hsa-miR-338-3p, hsa-miR-579-3p, hsa-miR-329-3p, hsa-miR-7-1-3p, hsa-miR-2053, hsa-miR-185-3p, hsa-miR-181a-2-3p, hsa-miR-759, hsa-miR-1179, hsa-miR-449c-3p, hsa-miR-1260a, hsa-miR-1256, hsa-miR-603, hsa-miR-569, hsa-miR-222-3p, hsa-miR-122-3p, hsa-miR-1271-5p, hsa-miR-3185, hsa-miR-593-3p, hsa-miR-107,
hsa-miR-499a-3p, hsa-miR-515-3p, hsa-miR-1278, hsa-miR-543, hsa-miR-16-2-3p, hsa-miR-32-3p, hsa-miR-1324, hsa-miR-195-3p, hsa-miR-802, hsa-miR-1321, hsa-miR-4310, hsa-miR-7-2-3p, hsa-miR-3065-3p, hsa-miR-3184-5p, hsa-miR-197-3p, hsa-miR-302c-3p, hsa-miR-3129-5p, hsa-miR-433-3p, hsa-miR-550a-5p, hsa-miR-1208, hsa-miR-589-3p, hsa-miR-4309, hsa-miR-34c-3p, hsa-miR-3162-5p, hsa-miR-519e-3p,
hsa-miR-29c-3p, hsa-miR-130a-3p, hsa-miR-370-3p, hsa-miR-888-3p, hsa-miR-600, hsa-miR-3145-3p, hsa-miR-33b-3p, hsa-miR-182-3p, hsa-miR-96-3p, hsa-miR-4296, hsa-miR-633, hsa-miR-20a-3p, hsa-miR-15a-3p, hsa-miR-4289, hsa-miR-4322, hsa-miR-496, hsa-miR-628-3p, hsa-miR-588, hsa-miR-602, hsa-miR-4257, hsa-miR-16-1-3p, hsa-miR-29b-2-5p, hsa-miR-3197, hsa-miR-495-3p, hsa-miR-216a-3p,
hsa-miR-204-5p, hsa-miR-3198, hsa-miR-323b-3p, hsa-miR-211-5p, hsa-miR-93-3p, hsa-miR-301b-3p

microRNA set: MAPRE1
